Organism: Homo sapiens
Source: Enrichr library GTEx Tissues V8 2023
Set type: genes expressed above or below average in a tissue or tissue sample
Resource: https://gtexportal.org/home/

Up-regulated or higher (100):
ABCA10 ABCA8 ADAMTS14 AFAP1L2 AHR ANGPTL7 APOD ARHGAP19 ARHGAP39 ARHGEF10 BIRC7 BMP8B CDH19 CHL1 CLDN19 CNTF COL28A1 CYB5R2 DCLK3 DHH DRP2 EBF2 EGFL8 EHBP1 EMILIN3
ENTPD2 EPB41L2 FGFBP2 FIGN FOXD1 FOXD2 FOXD3 GAS2L3 GFRA3 GJC3 GLI1 GNRH1 GRIK3 HSPA12A IL17B IL34 INF2 INSC ITGA6 ITGB4 ITGB8 KANK4 KCNK12 KIF19 LCTL
LGI4 LMTK1 MEOX2 MIA MICALL2 MPZ NCMAP NEK1 NGFR OR6B2 OR6B3 PAPLN PDGFRL PLEKHA4 PLXNB3 PMP22 PODNL1 PRICKLE1 PRIMA1 PRRG3 PRX PTCH1 PTGFR PTPDC1 RHBDF1
SBSPON SCN7A SECISBP2L SEMA3B SEMA4C SFRP5 SHC4 SHH SLC25A48 SLC2A1 SMCO3 SORCS1 SORCS2 SPTBN5 ST6GALNAC2 STARD13 SYT10 THSD7A TLDC2 TMPRSS5 USP53 VIT VWA1 WNT6 XKR4

Gene list: Nerve - Tibial Male 50-59
